Proteasome Degradation
Homo sapiens, miEAA, miRPathDB WikiPathways mature

microRNAs (16):
hsa-miR-1287-5p, hsa-miR-148a-3p, hsa-miR-152-3p, hsa-miR-200a-3p, hsa-miR-3117-5p, hsa-miR-324-5p, hsa-miR-331-3p, hsa-miR-4273, hsa-miR-4652-5p, hsa-miR-5093, hsa-miR-6126, hsa-miR-615-3p, hsa-miR-6733-3p, hsa-miR-6750-5p, hsa-miR-6822-5p, hsa-miR-7156-5p
